Organism: Homo sapiens
Source: Gene Ontology annotations
Aspect: molecular function
Evidence codes: IBA biological aspect of ancestor; IDA direct assay; IEA electronic annotation; IMP mutant phenotype; TAS traceable author statement

Genes annotated directly (1):
- MPI: enables, IDA PMID:8307007; TAS PMID:8307007; IMP PMID:9525984; TAS; 2 more

GO term: mannose-6-phosphate isomerase activity
Catalysis of the reaction: D-mannose 6-phosphate = D-fructose 6-phosphate.
Identifier: GO:0004476
Parent terms: is a intramolecular oxidoreductase activity, interconverting aldoses and ketoses
